E47
Homo sapiens, Harmonizome dataset MotifMap Predicted Transcription Factor Targets

transcription factor 3. This gene encodes a member of the E protein (class I) family of helix-loop-helix transcription factors. E proteins activate transcription by binding to regulatory E-box sequences on target genes as heterodimers or homodimers, and are inhibited by heterodimerization with inhibitor of DNA-binding (class IV) helix-loop-helix proteins. E proteins play a critical role in lymphopoiesis, and the encoded protein is required for B and T lymphocyte development. Deletion of this gene or diminished activity of the encoded protein may play a role in lymphoid malignancies. This gene is also involved in several chromosomal translocations that are associated with lymphoid malignancies including pre-B-cell acute lymphoblastic leukemia (t(1;19), with PBX1), childhood leukemia (t(19;19), with TFPT) and acute leukemia (t(12;19), with ZNF384). Alternatively spliced transcript variants encoding multiple isoforms have been observed for this gene, and a pseudogene of this gene is located on the short arm of chromosome 9. [provided by RefSeq, Sep 2011] (NCBI Entrez Gene Database, 6929)

Set type: transcription factor
Association: target gene-transcription factor associations predicted using known transcription factor binding site motifs
Measurement: association by computational motif search

Genes (20):
- KCNJ11 (potassium inwardly rectifying channel subfamily J member 11)
- AMD1 (adenosylmethionine decarboxylase 1)
- HES5 (hes family bHLH transcription factor 5)
- TRIP10 (thyroid hormone receptor interactor 10)
- ARHGAP33 (Rho GTPase activating protein 33)
- SPECC1 (sperm antigen with calponin homology and coiled-coil domains 1)
- CDH20 (cadherin 20)
- MAP1A (microtubule associated protein 1A)
- DDX39A (DExD-box helicase 39A)
- SERTAD1 (SERTA domain containing 1)
- PRRG3 (proline rich and Gla domain 3)
- SFRP2 (secreted frizzled related protein 2)
- NTRK2 (neurotrophic receptor tyrosine kinase 2)
- INHA (inhibin subunit alpha)
- FAM53C (family with sequence similarity 53 member C)
- BAZ2A (bromodomain adjacent to zinc finger domain 2A)
- MKLN1 (muskelin 1)
- THADA (THADA armadillo repeat containing)
- TRPT1 (tRNA phosphotransferase 1)
- MAP3K1 (mitogen-activated protein kinase kinase kinase 1)
